# se_male

Organism: Caenorhabditis elegans
Source: WormBase anatomy annotations

Postembryonic seam hypodermal cells, make alae

Genes expressed here (1):
- lin-29 (C2H2-type domain-containing protein;Zinc finger transcription factor lin-29): WBPaper00003403

Identifier: WBbt:0004725
Parent terms: is a male alae seam cell
